GO term: inosine transport
Species: Mus musculus
Database: Gene Ontology annotations
Description: The directed movement of the purine ribonucleoside inosine, also known as hypoxanthine riboside, into, out of or within a cell, or between cells, by means of some agent such as a transporter or pore.
Identifier: GO:0035340
Synonyms: hypoxanthine riboside transport
Parent terms: is a nucleoside transport
Aspect: biological process
Evidence codes: IEA electronic annotation; IMP mutant phenotype; ISO sequence orthology; ISS sequence or structural similarity

Genes annotated directly (5):
- Slc28a2 (solute carrier family 28 (sodium-coupled nucleoside transporter), member 2): involved in, ISO
- Slc28a2b (solute carrier family 28 member 2b): involved in, ISO
- Slc29a1 (solute carrier family 29 (nucleoside transporters), member 1): involved in, IMP PMID:35790189; ISS; IEA; ISO
- Slc29a2 (solute carrier family 29 (nucleoside transporters), member 2): involved in, ISS; IEA; ISO
- Slc29a3 (solute carrier family 29 (nucleoside transporters), member 3): involved in, ISS; IEA; ISO
